# positive regulation of reactive oxygen species metabolic process

Organism: Arabidopsis thaliana
Source: Gene Ontology annotations
Aspect: biological process
Evidence codes: IBA biological aspect of ancestor; IDA direct assay; IGI genetic interaction

Any process that activates or increases the frequency, rate or extent of reactive oxygen species metabolic process.

Genes annotated directly (3):
- NRAMP4 (natural resistance associated macrophage protein 4): acts upstream of or within, IGI with NRAMP3 PMID:19121106 | involved in, IBA
- CRY2 (cryptochrome 2): involved in, IDA PMID:26179959
- NRAMP3 (natural resistance-associated macrophage protein 3): acts upstream of or within, IGI with NRAMP4 PMID:19121106 | involved in, IBA

Further genes annotated to more specific terms (9):
RIPK, LHCB2.1, AT5G65300, LHCB2.2, AIRP1, LLG3, RPH1, AT4G20860, LHCB2.3

Identifier: GO:2000379
Synonyms: positive regulation of reactive oxygen species metabolism; positive regulation of ROS metabolic process
Parent terms: is a positive regulation of metabolic process; is a regulation of reactive oxygen species metabolic process
Regulates: positively regulates reactive oxygen species metabolic process
Child terms with annotated genes: positive regulation of reactive oxygen species biosynthetic process (9)
